Organism: Mus musculus
Source: Alliance of Genome Resources disease annotations
Evidence codes: IEA electronic annotation

Associated genes (1):
- Flg2 (filaggrin family member 2): implicated via orthology, IEA based on FLG2 (Hsa)

Disease: peeling skin syndrome 6
A peeling skin syndrome that has material basis in homozygous mutation in the FLG2 gene on chromosome 1q21.3.
Identifier: DOID:0070525
Synonyms: PSS6
Parent terms: is a peeling skin syndrome
